# NONMMUG035806

Organism: Mus musculus
Source: miEAA, NPInter mature

microRNAs (8):
mmu-miR-1224-5p, mmu-miR-143-3p, mmu-miR-1a-3p, mmu-miR-206-3p, mmu-miR-362-5p, mmu-miR-500-3p, mmu-miR-6349, mmu-miR-6382
